# Golgi vesicle transport (GO:0048193)

Organism: Caenorhabditis elegans
Source: WormEnrichr library GO Biological Process 2018
Set type: genes annotated to a Gene Ontology biological process

Genes (82):
- C26C6.9 (GOLD domain-containing protein)
- ceh-44 (Homeobox protein cut-like ceh-44)
- cogc-2 (Conserved oligomeric Golgi complex subunit 2)
- cogc-3 (Conserved oligomeric Golgi complex subunit 3;Conserved oligomeric Golgi complex subunit 3 C-terminal domain-containing protein)
- cogc-4 (Conserved oligomeric Golgi complex subunit 4)
- cogc-5 (Conserved oligomeric Golgi complex subunit 5)
- cogc-6 (Conserved oligomeric Golgi complex subunit 6)
- cogc-8 (Conserved oligomeric Golgi complex subunit 8)
- copa-1 (Coatomer subunit alpha)
- copb-1 (Coatomer subunit beta)
- copb-2 (putative coatomer subunit beta')
- copd-1 (putative coatomer subunit delta)
- cope-1 (Coatomer subunit epsilon)
- copg-1 (Coatomer subunit gamma;putative coatomer subunit gamma)
- copz-1 (putative coatomer subunit zeta)
- czw-1 (Centromere/kinetochore protein zw10 homolog)
- erd-2.1 (ER lumen protein-retaining receptor erd-2.1)
- erd-2.2 (ER lumen protein-retaining receptor erd-2.2)
- ergi-1 (Endoplasmic reticulum-Golgi intermediate compartment protein 1)
- ergi-2 (Endoplasmic reticulum-Golgi intermediate compartment protein 2)
- ergi-3 (Endoplasmic reticulum-Golgi intermediate compartment protein 3)
- F11A10.6 (Transmembrane protein 115)
- golg-5 (Golgin-84)
- gon-1 (A disintegrin and metalloproteinase with thrombospondin motifs gon-1;Peptidase M12B domain-containing protein)
- gos-28 (Golgi SNAP receptor complex member 1)
- hpo-11 (Protein kinase domain-containing protein)
- ile-1 (L-type lectin-like domain-containing protein)
- ile-2 (L-type lectin-like domain-containing protein)
- inpp-1 (Inositol polyphosphate-related phosphatase domain-containing protein)
- memb-1 (Golgi SNAP receptor complex member 2 homolog memb-1)
- memb-2 (Golgi SNAP receptor complex member 2)
- mppe-1 (Metallophosphoesterase 1 homolog)
- nsf-1 (Vesicle-fusing ATPase)
- pgap-1 (GPI inositol-deacylase)
- rab-1 (RAB family)
- rab-19 (Ras-related protein Rab-43)
- rab-30 (Ras-related protein Rab-30)
- rab-33 (Ras-related protein Rab-33)
- rab-6.1 (Ras-related protein rab-6.1)
- rab-6.2 (Ras-related protein rab-6.2)
- rab-8 (Ras-related protein Rab-8A)
- rer-1 (Protein RER1 homolog)
- rfgp-2 (ARF GTPase activating Protein)
- sar-1 (Small COPII coat GTPase SAR1)
- sec-16A.1 (Protein transport protein sec-16A.1)
- sec-22 (Vesicle-trafficking protein SEC22b)
- sec-23 (Protein transport protein SEC23)
- sec-31 (WD_REPEATS_REGION domain-containing protein)
- sel-9 (Suppressor/enhancer of lin-12 protein 9)
- snx-1 (PX domain-containing protein)
- syx-18 (t-SNARE coiled-coil homology domain-containing protein)
- syx-5 (Putative syntaxin-5)
- tat-1 (Phospholipid-transporting ATPase tat-1)
- tat-5 (Phospholipid-transporting ATPase;putative phospholipid-transporting ATPase tat-5)
- tat-6 (Phospholipid-transporting ATPase)
- tbc-20 (Rab-GAP TBC domain-containing protein)
- tfg-1 (Protein tfg-1)
- tmed-1 (GOLD domain-containing protein)
- tmed-10 (GOLD domain-containing protein)
- tmed-12 (GOLD domain-containing protein)
- tmed-13 (GOLD domain-containing protein)
- tmed-3 (GOLD domain-containing protein)
- tmed-4 (GOLD domain-containing protein)
- trpp-1 (Trafficking protein particle complex subunit)
- trpp-10 (Trafficking protein particle complex subunit 10;Trafficking protein particle complex subunit TRAPPC10/Trs130 N-terminal domain-containing protein)
- trpp-3 (Trafficking protein particle complex subunit 3 homolog)
- trpp-4 (Trafficking protein particle complex subunit)
- trpp-5 (Trafficking protein particle complex subunit 5)
- trpp-6 (Trafficking protein particle complex subunit 6B)
- trpp-8 (Trafficking protein particle complex subunit 8)
- unc-26 (Synaptojanin)
- uso-1 (Uso1_p115_head domain-containing protein)
- vps-51 (Vacuolar protein sorting-associated protein 51 homolog)
- vti-1 (t-SNARE coiled-coil homology domain-containing protein)
- W09G3.8 (Immediate early response 3-interacting protein 1)
- Y41C4A.11 (LITAF domain-containing protein)
- Y47G6A.18 (Golgi phosphoprotein 3 homolog sauron)
- Y54G2A.18 (Endoplasmic reticulum transmembrane protein)
- yif-1 (Protein YIF1)
- ykt-6 (synaptobrevin family protein)
- ZK792.7 (Calcineurin-like phosphoesterase domain-containing protein;Inner membrane protein)
- ZK970.8 (Mss4 protein)
